Organism: Homo sapiens
Source: miEAA, GO Annotations indirect mature

microRNAs (289):
hsa-let-7a-3p, hsa-let-7b-3p, hsa-let-7b-5p, hsa-let-7e-5p, hsa-let-7f-1-3p, hsa-let-7f-2-3p, hsa-miR-1-3p, hsa-miR-106a-5p, hsa-miR-106b-5p, hsa-miR-1178-5p, hsa-miR-1185-1-3p, hsa-miR-1185-2-3p, hsa-miR-1228-3p, hsa-miR-1233-5p, hsa-miR-124-3p, hsa-miR-1246, hsa-miR-125a-5p, hsa-miR-125b-5p, hsa-miR-127-5p, hsa-miR-1277-5p, hsa-miR-129-1-3p, hsa-miR-129-5p, hsa-miR-1293, hsa-miR-1296-5p, hsa-miR-1297,
hsa-miR-1306-5p, hsa-miR-130b-3p, hsa-miR-130b-5p, hsa-miR-133a-3p, hsa-miR-134-5p, hsa-miR-135a-5p, hsa-miR-135b-5p, hsa-miR-140-3p, hsa-miR-142-3p, hsa-miR-143-5p, hsa-miR-144-5p, hsa-miR-146a-3p, hsa-miR-148a-3p, hsa-miR-155-3p, hsa-miR-155-5p, hsa-miR-15a-5p, hsa-miR-15b-5p, hsa-miR-16-5p, hsa-miR-181a-5p, hsa-miR-182-5p, hsa-miR-183-5p, hsa-miR-185-5p, hsa-miR-186-5p, hsa-miR-18a-5p, hsa-miR-190a-3p,
hsa-miR-1910-5p, hsa-miR-192-5p, hsa-miR-193a-3p, hsa-miR-193a-5p, hsa-miR-193b-3p, hsa-miR-195-5p, hsa-miR-1972, hsa-miR-199a-5p, hsa-miR-199b-5p, hsa-miR-19a-3p, hsa-miR-19b-3p, hsa-miR-200b-3p, hsa-miR-200c-3p, hsa-miR-203a-3p, hsa-miR-205-5p, hsa-miR-2054, hsa-miR-21-5p, hsa-miR-210-3p, hsa-miR-211-3p, hsa-miR-2115-5p, hsa-miR-2116-3p, hsa-miR-2116-5p, hsa-miR-215-5p, hsa-miR-218-5p, hsa-miR-22-3p,
hsa-miR-22-5p, hsa-miR-222-3p, hsa-miR-224-5p, hsa-miR-2278, hsa-miR-2355-3p, hsa-miR-23b-3p, hsa-miR-2467-5p, hsa-miR-25-3p, hsa-miR-26a-1-3p, hsa-miR-26a-5p, hsa-miR-26b-5p, hsa-miR-27a-3p, hsa-miR-27b-3p, hsa-miR-296-3p, hsa-miR-297, hsa-miR-299-5p, hsa-miR-29a-3p, hsa-miR-29a-5p, hsa-miR-29b-1-5p, hsa-miR-29b-3p, hsa-miR-301a-5p, hsa-miR-301b-5p, hsa-miR-3065-3p, hsa-miR-30c-5p, hsa-miR-30d-5p,
hsa-miR-3116, hsa-miR-3127-5p, hsa-miR-3140-3p, hsa-miR-3163, hsa-miR-3183, hsa-miR-32-5p, hsa-miR-320a-3p, hsa-miR-323b-5p, hsa-miR-324-5p, hsa-miR-326, hsa-miR-328-3p, hsa-miR-328-5p, hsa-miR-329-3p, hsa-miR-329-5p, hsa-miR-331-3p, hsa-miR-335-5p, hsa-miR-33a-3p, hsa-miR-340-5p, hsa-miR-342-3p, hsa-miR-346, hsa-miR-34a-5p, hsa-miR-3606-3p, hsa-miR-3609, hsa-miR-362-3p, hsa-miR-3622b-5p,
hsa-miR-3649, hsa-miR-3665, hsa-miR-3667-3p, hsa-miR-3674, hsa-miR-3677-5p, hsa-miR-369-3p, hsa-miR-3714, hsa-miR-371a-5p, hsa-miR-374a-5p, hsa-miR-374b-5p, hsa-miR-374c-3p, hsa-miR-375-3p, hsa-miR-377-3p, hsa-miR-380-3p, hsa-miR-383-3p, hsa-miR-3910, hsa-miR-3921, hsa-miR-3925-5p, hsa-miR-3928-5p, hsa-miR-3929, hsa-miR-3941, hsa-miR-3944-5p, hsa-miR-409-3p, hsa-miR-409-5p, hsa-miR-410-3p,
hsa-miR-424-3p, hsa-miR-424-5p, hsa-miR-425-5p, hsa-miR-4270, hsa-miR-4273, hsa-miR-429, hsa-miR-4315, hsa-miR-4326, hsa-miR-4422, hsa-miR-4427, hsa-miR-4433b-5p, hsa-miR-4441, hsa-miR-4442, hsa-miR-4464, hsa-miR-4465, hsa-miR-4477a, hsa-miR-4478, hsa-miR-4483, hsa-miR-449b-3p, hsa-miR-4501, hsa-miR-4505, hsa-miR-4506, hsa-miR-4521, hsa-miR-4524b-3p, hsa-miR-4642,
hsa-miR-4643, hsa-miR-4646-3p, hsa-miR-4653-5p, hsa-miR-4677-5p, hsa-miR-4680-3p, hsa-miR-4684-5p, hsa-miR-4690-5p, hsa-miR-4695-5p, hsa-miR-4701-5p, hsa-miR-4712-3p, hsa-miR-4723-3p, hsa-miR-4748, hsa-miR-4753-3p, hsa-miR-4789-5p, hsa-miR-4790-3p, hsa-miR-4790-5p, hsa-miR-4797-5p, hsa-miR-486-3p, hsa-miR-490-3p, hsa-miR-497-5p, hsa-miR-498-5p, hsa-miR-4999-5p, hsa-miR-5007-3p, hsa-miR-501-5p, hsa-miR-5011-5p,
hsa-miR-502-5p, hsa-miR-506-3p, hsa-miR-513a-3p, hsa-miR-513c-3p, hsa-miR-5187-3p, hsa-miR-541-3p, hsa-miR-548a-3p, hsa-miR-548ad-3p, hsa-miR-548ah-5p, hsa-miR-548ar-3p, hsa-miR-548az-3p, hsa-miR-548c-3p, hsa-miR-548d-3p, hsa-miR-548e-3p, hsa-miR-548f-3p, hsa-miR-550b-3p, hsa-miR-552-3p, hsa-miR-5582-3p, hsa-miR-559, hsa-miR-567, hsa-miR-5683, hsa-miR-5692b, hsa-miR-5692c, hsa-miR-5697, hsa-miR-5787,
hsa-miR-580-3p, hsa-miR-588, hsa-miR-589-5p, hsa-miR-590-3p, hsa-miR-593-3p, hsa-miR-593-5p, hsa-miR-603, hsa-miR-6072, hsa-miR-6083, hsa-miR-610, hsa-miR-615-3p, hsa-miR-616-5p, hsa-miR-645, hsa-miR-6505-5p, hsa-miR-654-5p, hsa-miR-657, hsa-miR-663a, hsa-miR-670-3p, hsa-miR-6715a-3p, hsa-miR-6715b-3p, hsa-miR-6730-3p, hsa-miR-6734-3p, hsa-miR-6739-3p, hsa-miR-6754-5p, hsa-miR-6769a-5p,
hsa-miR-6769b-3p, hsa-miR-6769b-5p, hsa-miR-6778-5p, hsa-miR-6787-3p, hsa-miR-6795-5p, hsa-miR-6800-3p, hsa-miR-6806-3p, hsa-miR-6815-5p, hsa-miR-6817-3p, hsa-miR-6823-5p, hsa-miR-6835-3p, hsa-miR-6838-5p, hsa-miR-6865-5p, hsa-miR-6868-3p, hsa-miR-6873-3p, hsa-miR-6885-5p, hsa-miR-6887-5p, hsa-miR-6891-3p, hsa-miR-7109-5p, hsa-miR-7110-3p, hsa-miR-7156-5p, hsa-miR-744-5p, hsa-miR-769-5p, hsa-miR-7845-5p, hsa-miR-7848-3p,
hsa-miR-8064, hsa-miR-8084, hsa-miR-8485, hsa-miR-877-3p, hsa-miR-888-3p, hsa-miR-892b, hsa-miR-9-5p, hsa-miR-92a-2-5p, hsa-miR-92a-3p, hsa-miR-92b-3p, hsa-miR-942-5p, hsa-miR-96-5p, hsa-miR-98-3p, hsa-miR-99b-3p

microRNA set: regulation of microtubule-based process (GO:0032886)
